Gene list: tocotrienol, delta
Species: Homo sapiens
Database: Harmonizome dataset CTD Gene-Chemical Interactions
Link: http://ctdbase.org/detail.go?type=chem&acc=C082097
Set type: chemical
Association: gene-chemical associations by manual literature curation
Measurement: association by literature curation

Genes (7):
CCND1, CTNNB1, JUN, MMP7, NCOR1, NR1I2, WNT1
